Organism: Rattus norvegicus
Source: Rat Genome Database, Mammalian Phenotype annotations

Genes whose perturbation gives this phenotype (1):
- Abcb1a (ATP binding cassette subfamily B member 1A): PMID:22049154

Phenotype: abnormal intestinal absorption
any anomaly in the quantity or rate of any nutrient taken up from the contents of the intestine
Identifier: MP:0001666
Synonyms: abnormal nutrient absorption
Parent terms: is a abnormal digestion
